Organism: Pseudomonas aeruginosa PAO1
Source: Gene Ontology annotations
Aspect: molecular function
Evidence codes: IEA electronic annotation

Genes annotated directly: enables, IEA (4):
PA3314, PA3316, phnC2, phnE

GO term: ABC-type phosphonate transporter activity
Enables the transfer of a solute or solutes from one side of a membrane to the other according to the reaction: ATP + H2O + phosphonate(out) = ADP + phosphate + phosphonate(in). A phosphonate is any salt, anion, or ester of phosphonic acid (HPO(OH)2).
Identifier: GO:0015416
Synonyms: phosphonate ABC transporter
Parent terms: is a ABC-type transporter activity
